meiotic spindle assembly
Nakaseomyces glabratus CBS 138, Gene Ontology annotations

The aggregation, arrangement and bonding together of a set of components to form the spindle that contributes to the process of meiosis.

Identifier: GO:0090306
Synonyms: spindle assembly involved in meiosis
Parent terms: is a meiotic spindle organization; is a spindle assembly; part of meiotic chromosome segregation
Child terms with annotated genes: meiotic spindle formation (spindle phase two) (1)
Aspect: biological process
Evidence codes: IEA electronic annotation

Genes annotated directly (1):
- KAR3 (Kar3p): acts upstream of or within, IEA
